Gene list: positive regulation of membrane depolarization
Species: Homo sapiens
Database: Harmonizome dataset GO Biological Process Annotations 2023
Link: http://amigo.geneontology.org/amigo/term/GO_1904181
Set type: biological process
Association: gene-biological process associations from curated gene annotations
Measurement: association by literature curation

Genes (7):
ANK3 DCN KDR MLLT11 MYOC RACK1 TRPM4
